3-O-Methylquercetin
Homo sapiens, DSigDB

Evidence: PubChem bioassay activity

Targets (21):
- ADRB2 (adrenoceptor beta 2): Potency 20.5962 uM
- ALPI (alkaline phosphatase, intestinal)
- APOBEC3F (apolipoprotein B mRNA editing enzyme catalytic subunit 3F): Potency 12.5168 uM; Potency 14.0441 uM
- APOBEC3G (apolipoprotein B mRNA editing enzyme catalytic subunit 3G): Potency 7.8976 uM
- BAZ2B (bromodomain adjacent to zinc finger domain 2B): Potency 35.4813 uM
- BLM (BLM RecQ like helicase): Potency 11.2202 uM
- CASP6 (caspase 6)
- FEN1 (flap structure-specific endonuclease 1): Potency 25.1189 uM
- GAA (alpha glucosidase): Potency 35.4813 uM
- GFER (growth factor, augmenter of liver regeneration)
- GSK3A (glycogen synthase kinase 3 alpha): AC50_uM 1.927 uM
- GSTO1 (glutathione S-transferase omega 1)
- MCL1 (MCL1 apoptosis regulator, BCL2 family member)
- POLB (DNA polymerase beta): Potency 4.4668 uM
- POLH (DNA polymerase eta): Potency 8.9125 uM; Potency 23.9341 uM
- POLI (DNA polymerase iota): Potency 42.2841 uM
- POLK (DNA polymerase kappa): Potency 12.5893 uM; Potency 14.1254 uM
- PSIP1 (PC4 and SRSF1 interacting protein 1): IC50 1.904 uM
- RACGAP1 (Rac GTPase activating protein 1): IC50 30.34 uM
- TDP1 (tyrosyl-DNA phosphodiesterase 1): Potency 9.2 uM; Potency 10.3225 uM
- WRN (WRN RecQ like helicase): Potency 31.6228 uM
